Gene list: Head and Neck Neoplasms
Species: Homo sapiens
Database: Harmonizome dataset dbGAP Gene-Trait Associations
Description: Soft tissue tumors or cancer arising from the mucosal surfaces of the LIP; oral cavity; PHARYNX; LARYNX; and cervical esophagus. Other sites included are the NOSE and PARANASAL SINUSES; SALIVARY GLANDS; THYROID GLAND and PARATHYROID GLANDS; and MELANOMA and non-melanoma skin cancers of the head and neck. (from Holland et al., Cancer Medicine, 4th ed, p1651) (Experimental Factor Ontology, EFO_0004284)
Set type: trait
Association: gene-trait associations curated from genetic association studies
Measurement: genetic association by data aggregation from genome-wide association and other genetic association studies

Genes (5):
- ADH1B (alcohol dehydrogenase 1B (class I), beta polypeptide)
- ADH7 (alcohol dehydrogenase 7 (class IV), mu or sigma polypeptide)
- HELQ (helicase, POLQ like)
- NAA25 (N-alpha-acetyltransferase 25, NatB auxiliary subunit)
- ADH1C (alcohol dehydrogenase 1C (class I), gamma polypeptide)
